Organism: Mus musculus
Source: MSigDB 2026.2.Mm, Mammalian Phenotype Ontology

Members (29):
Hgs Nkx3-2 Lmna Ihh Fgfr2 Med1 Tgfb1 Herc1 Mgp Nppc Pqbp1 Erp44 Runx3 Scube2 Tmem53 Dll1 Wwtr1 Acp2 Tent5a Fgfrl1 Dnm3os Lpar1 Lrrk1 Ctsk Flnb
Mir140 Dnmt3a Smpd3 Rit1

Gene set: MP_ABNORMAL_BODY_HEIGHT
any anomaly in the shoulder to floor distance compared to controls
Exact source: MP:0001253
